microRNA set: GO0005614 interstitial matrix
Species: Rattus norvegicus
Database: miEAA, miRWalk GO mature

microRNAs (3):
- rno-miR-1-3p
- rno-miR-206-3p
- rno-miR-320-3p
